Organism: Canis lupus familiaris
Source: Gene Ontology annotations
Aspect: biological process
Evidence codes: IBA biological aspect of ancestor; IEA electronic annotation; ISS sequence or structural similarity

Genes annotated directly (5):
- APOE (apolipoprotein E): involved in, ISS; IEA
- ASIP (agouti signaling protein): involved in, IEA
- BACE2 (beta-secretase 2): involved in, IEA
- BLOC1S4 (biogenesis of lysosomal organelles complex 1 subunit 4): involved in, IBA
- GPR143 (G protein-coupled receptor 143): involved in, IEA

Genes annotated directly: involved in, IBA; IEA (4):
- AP3B1 (adaptor related protein complex 3 subunit beta 1)
- PIKFYVE (phosphoinositide kinase, FYVE-type zinc finger containing)
- PMEL (premelanosome protein)
- TYRP1 (tyrosinase related protein 1)

Further genes annotated to more specific terms (4):
RAB32, HPS1, HPS4, ABCB6

GO term: melanosome organization
A process that is carried out at the cellular level which results in the assembly, arrangement of constituent parts, or disassembly of a melanosome. A melanosome is a tissue-specific, membrane-bounded cytoplasmic organelle within which melanin pigments are synthesized and stored.
Identifier: GO:0032438
Synonyms: melanosome organisation
Parent terms: is a pigment granule organization
Child terms with annotated genes: melanosome assembly (4)
